Organism: Homo sapiens
Source: Enrichr library UK Biobank GWAS v1
Set type: genes mapped to variants associated with a trait
Resource: https://www.ukbiobank.ac.uk/tag/gwas/

Genes (144):
NCAM1, EYA1, FAM167A, SUCLG1, IRX5, RSPO3, SLC9A5, RPS6KA5, ETS2, OBP2B, FGF9, WARS2, HLA-A, POLR2A, SALL1, KREMEN1, DNM3, RERE, JAZF1, FZD7, LINC02911, TRAM1, SMAD3, AFF1, MPP7,
FTO, ERC2, SEPTIN9, WNT5B, RHPN2, PLB1, MRPL28, NLGN1, BMP4, HDAC5, INSC, FMN2, BCL2L14, TMEM92, EP300, ZNF438, NDP, TSPAN12, BLK, EYA2, TPCN2, SOST, SERTAD2, RAB11FIP4, VCAN,
CCDC170, KCND2, RBM5, WNT1, RUNX2, SEM1, TLE3, NGEF, DOCK9, HOXA11, TBC1D1, PLXDC2, TCF7L2, CCDC34, CORO6, HMGCLL1, TRPS1, RASGRF2, INSIG2, CADM1, DIRC3, HHIP, GATA4, TMEM135, MEPE,
SMG6, ESR1, PKDCC, XKR6, SLC71A2, EYA4, MSRA, HAO1, LRP5, SEPTIN14, SBNO2, ANKFN1, WNT16, SFRP4, EPB41L2, MEOX2, PRRX1, SEPTIN5, OTUD4, ATP2B1, SUPT3H, SLX4IP, SATB2, BMP5, SRP54,
LINC02871, DAB2, FHOD3, PDE8A, DUSP5, BCAS3, DEFB134, PLEKHG4, CD109, SULF1, TANC1, NIBAN2, LRP4, CTNNB1, NPVF, CYP19A1, WLS, TRNP1, REST, LEKR1, ZBTB40, FOXL1, FGFRL1, WNT2B, MBL2,
FAM234B, ARHGAP26, AHNAK, SPTBN1, ABR, ATXN7L1, EN1, MMP24, ACTRT2, AQP1, MIMS1, C11orf58, CENPW, RAB18, MARK3, TBX15, FERMT1, BNC2, C4orf36

Set: Left heel broadband ultrasound attenuation 4101 raw
